ZBTB33 (zinc finger and BTB domain containing 33) (part 1 of 4)
Homo sapiens, TFLink, small- and large-scale evidence

Targets (11826):
A1BG, A1CF, A2M, AAAS, AACS, AADAC, AADAT, AAGAB, AAK1, AAMDC, AAMP, AAR2, AARS1, AARS2, AARSD1, AASDH, AASDHPPT, AASS, AATF, ABCA13, ABCA2, ABCA3, ABCA5, ABCA6, ABCA7,
ABCA8, ABCA9, ABCB10, ABCB11, ABCB4, ABCB6, ABCB7, ABCB8, ABCB9, ABCC1, ABCC10, ABCC12, ABCC2, ABCC3, ABCC4, ABCC5, ABCC9, ABCD1, ABCD3, ABCD4, ABCE1, ABCF1, ABCF2, ABCF3, ABCG1,
ABCG4, ABHD10, ABHD11, ABHD12, ABHD13, ABHD14A, ABHD14A-ACY1, ABHD14B, ABHD15, ABHD16A, ABHD16B, ABHD17A, ABHD17B, ABHD18, ABHD2, ABHD3, ABHD5, ABHD8, ABI1, ABI2, ABI3, ABITRAM, ABL1, ABL2, ABLIM1,
ABLIM2, ABR, ABRACL, ABRAXAS1, ABRAXAS2, ABT1, ABTB1, ABTB2, ABTB3, ACAA1, ACAA2, ACACB, ACAD10, ACAD8, ACAD9, ACADM, ACADSB, ACADVL, ACAP2, ACAP3, ACAT1, ACAT2, ACBD3, ACBD4, ACBD5,
ACBD6, ACCS, ACD, ACE, ACE2, ACER2, ACHE, ACIN1, ACKR2, ACKR3, ACKR5, ACLY, ACMSD, ACO2, ACOT13, ACOT2, ACOT4, ACOT6, ACOT7, ACOT8, ACOT9, ACOX1, ACOX2, ACOX3, ACOXL,
ACP1, ACP2, ACP6, ACRBP, ACSBG1, ACSBG2, ACSF2, ACSF3, ACSL1, ACSL5, ACSM1, ACSM5, ACSS1, ACSS2, ACTA2, ACTB, ACTG1, ACTL6A, ACTMAP, ACTN1, ACTN3, ACTN4, ACTR10, ACTR1A, ACTR1B,
ACTR2, ACTR3, ACTR3C, ACTR5, ACTR6, ACTR8, ACTRT3, ACVR2A, ACVR2B, ACVRL1, ACY1, ACY3, ACYP1, ACYP2, ADA2, ADAD1, ADAD2, ADAM10, ADAM15, ADAM17, ADAM22, ADAM30, ADAM32, ADAM9, ADAMTS1,
ADAMTS10, ADAMTS12, ADAMTS17, ADAMTS6, ADAMTS7, ADAP1, ADAP2, ADAR, ADARB1, ADAT1, ADAT2, ADAT3, ADCK1, ADCK2, ADCK5, ADCY10, ADCY3, ADCY4, ADCY6, ADCY7, ADCYAP1, ADD1, ADD2, ADD3, ADGRA3,
ADGRB1, ADGRB3, ADGRD1, ADGRD2, ADGRE1, ADGRE2, ADGRE3, ADGRE5, ADGRF3, ADGRG1, ADGRG3, ADGRG7, ADGRL1, ADGRL2, ADGRV1, ADH1B, ADH4, ADH5, ADHFE1, ADI1, ADIPOR1, ADIPOR2, ADIRF, ADISSP, ADK,
ADM, ADNP, ADNP2, ADO, ADORA2A, ADORA2B, ADPGK, ADPRH, ADPRHL1, ADPRM, ADPRS, ADRA1A, ADRA1D, ADRM1, ADSL, ADSS1, ADSS2, ADTRP, AEBP1, AEBP2, AEN, AFAP1, AFDN, AFF1, AFF3,
AFF4, AFG1L, AFG2A, AFG2B, AFG3L2, AFM, AFMID, AFTPH, AGA, AGAP1, AGAP2, AGAP3, AGBL2, AGBL3, AGBL5, AGFG1, AGFG2, AGGF1, AGK, AGL, AGMAT, AGO1, AGO2, AGO3, AGO4,
AGPAT1, AGPAT2, AGPAT3, AGPAT4, AGPAT5, AGPS, AGRN, AGTPBP1, AGTR1, AGTRAP, AGXT, AHCTF1, AHCY, AHCYL1, AHCYL2, AHDC1, AHI1, AHNAK, AHRR, AHSA1, AHSA2P, AHSG, AIDA, AIFM1, AIFM2,
AIFM3, AIG1, AIM2, AIMP1, AIMP2, AIP, AIRIM, AJM1, AJUBA, AK1, AK2, AK3, AK4, AK5, AK6, AK9, AKAP1, AKAP10, AKAP11, AKAP13, AKAP17A, AKAP19, AKAP3, AKAP6, AKAP8,
AKAP8L, AKAP9, AKIP1, AKIRIN1, AKIRIN2, AKNA, AKNAD1, AKR1A1, AKR1B1, AKR1B10, AKR1C4, AKR1D1, AKR1E2, AKR7A2, AKT1, AKT1S1, AKT2, AKT3, AKTIP, ALAD, ALAS1, ALB, ALCAM, ALDH16A1, ALDH1A1,
ALDH1A2, ALDH1L1, ALDH1L2, ALDH2, ALDH3A1, ALDH3A2, ALDH3B1, ALDH4A1, ALDH5A1, ALDH6A1, ALDH7A1, ALDH8A1, ALDH9A1, ALDOA, ALG1, ALG10, ALG10B, ALG11, ALG13, ALG14, ALG1L1P, ALG2, ALG3, ALG5, ALG6,
ALG8, ALG9, ALKAL1, ALKBH1, ALKBH2, ALKBH3, ALKBH4, ALKBH5, ALKBH6, ALKBH7, ALMS1, ALOX12, ALOX12B, ALOX5, ALOXE3, ALPK1, ALPK3, ALPL, ALS2, ALX4, ALYREF, AMACR, AMBP, AMBRA1, AMD1,
AMDHD1, AMDHD2, AMER1, AMH, AMIGO2, AMIGO3, AMMECR1L, AMN, AMN1, AMOTL2, AMPD2, AMPD3, AMT, AMZ2, ANAPC1, ANAPC10, ANAPC11, ANAPC13, ANAPC15, ANAPC16, ANAPC2, ANAPC4, ANAPC5, ANAPC7, ANG,
ANGEL1, ANGEL2, ANGPTL2, ANGPTL4, ANGPTL6, ANGPTL8, ANK1, ANK3, ANKAR, ANKDD1B, ANKFY1, ANKHD1, ANKHD1-EIF4EBP3, ANKIB1, ANKLE1, ANKLE2, ANKMY1, ANKMY2, ANKRA2, ANKRD1, ANKRD10, ANKRD11, ANKRD12, ANKRD13A, ANKRD13C,
ANKRD13C-DT, ANKRD13D, ANKRD16, ANKRD17, ANKRD18A, ANKRD18B, ANKRD20A2P, ANKRD22, ANKRD23, ANKRD24, ANKRD26, ANKRD27, ANKRD28, ANKRD30BL, ANKRD33B, ANKRD34A, ANKRD35, ANKRD36, ANKRD36B, ANKRD36C, ANKRD39, ANKRD40, ANKRD42, ANKRD44, ANKRD45,
ANKRD46, ANKRD49, ANKRD50, ANKRD52, ANKRD54, ANKRD55, ANKRD6, ANKRD62, ANKRD7, ANKRD9, ANKS1A, ANKS3, ANKS6, ANKUB1, ANKZF1, ANLN, ANO10, ANO6, ANO7, ANO9, ANP32A, ANP32B, ANP32E, ANPEP, ANTKMT,
ANTXR2, ANXA1, ANXA11, ANXA2, ANXA2R, ANXA4, ANXA5, ANXA6, ANXA7, AOAH, AOC1, AOPEP, AOX1, AP1AR, AP1B1, AP1G1, AP1G2, AP1M1, AP1S1, AP1S3, AP2A1, AP2A2, AP2B1, AP2M1, AP2S1,
AP3B1, AP3B2, AP3D1, AP3M1, AP3M2, AP3S1, AP3S2, AP4B1, AP4E1, AP4M1, AP4S1, AP5M1, AP5S1, AP5Z1, APAF1, APBA1, APBA2, APBA3, APBB1, APBB2, APBB3, APC, APC2, APCS, APEH,
APEX1, APEX2, APH1A, API5, APIP, APLF, APLP2, APMAP, APOA1, APOA2, APOA5, APOB, APOBEC3C, APOBEC3D, APOBEC3F, APOBEC3G, APOBEC3H, APOBR, APOC2, APOC3, APOC4, APOE, APOF, APOH, APOL2,
APOL3, APOL6, APOLD1, APOO, APOOL, APP, APPBP2, APPL1, APPL2, APRT, APTX, AQP1, AQP11, AQP3, AQP5, AQP7, AQP9, AQR, AR, ARAF, ARAP1, ARAP2, ARB2A, ARCN1, AREG,
AREL1, ARF1, ARF3, ARF4, ARF5, ARF6, ARFGAP1, ARFGAP2, ARFGAP3, ARFGEF1, ARFGEF2, ARFIP1, ARFIP2, ARFRP1, ARGLU1, ARHGAP1, ARHGAP11A, ARHGAP11B, ARHGAP12, ARHGAP17, ARHGAP21, ARHGAP22, ARHGAP23, ARHGAP25, ARHGAP26,
ARHGAP27, ARHGAP28, ARHGAP29, ARHGAP30, ARHGAP31, ARHGAP33, ARHGAP35, ARHGAP36, ARHGAP4, ARHGAP44, ARHGAP45, ARHGAP8, ARHGAP9, ARHGDIA, ARHGDIB, ARHGEF1, ARHGEF10, ARHGEF10L, ARHGEF11, ARHGEF12, ARHGEF17, ARHGEF18, ARHGEF19, ARHGEF2, ARHGEF28,
ARHGEF3, ARHGEF37, ARHGEF38, ARHGEF39, ARHGEF4, ARHGEF5, ARHGEF7, ARHGEF9, ARID1A, ARID1B, ARID2, ARID3A, ARID3B, ARID4A, ARID4B, ARIH1, ARIH2, ARK2C, ARK2N, ARL1, ARL10, ARL13B, ARL14EP, ARL14EPL, ARL15,
ARL16, ARL2, ARL2-SNX15, ARL2BP, ARL3, ARL4A, ARL4D, ARL5A, ARL5B, ARL6, ARL6IP1, ARL6IP4, ARL6IP6, ARL8B, ARMC1, ARMC10, ARMC5, ARMC6, ARMC7, ARMC8, ARMC9, ARMCX4, ARMCX5, ARMH1, ARMH3,
ARMH4, ARNT, ARNT2, ARPC1A, ARPC1B, ARPC2, ARPC3, ARPC4, ARPC4-TTLL3, ARPC5, ARPC5L, ARPIN, ARPIN-AP3S2, ARPP19, ARRB1, ARRB2, ARRDC1, ARRDC2, ARRDC3, ARRDC4, ARSA, ARSB, ARSD, ARSG, ARSJ,
ARSK, ARV1, ARVCF, AS3MT, ASAH1, ASAH2B, ASAP1, ASAP2, ASB1, ASB13, ASB2, ASB3, ASB6, ASB7, ASB8, ASB9, ASCC1, ASCC2, ASCC3, ASDURF, ASF1A, ASF1B, ASGR1, ASGR2, ASH1L,
ASH2L, ASIC3, ASL, ASMTL, ASNS, ASNSD1, ASPA, ASPH, ASPHD1, ASPHD2, ASPM, ASPN, ASPSCR1, ASRGL1, ASS1, ASTE1, ASXL1, ASXL2, ASXL3, ASZ1, ATAD1, ATAD2, ATAD2B, ATAD3A, ATAD3B,
ATAD5, ATAT1, ATCAY, ATE1, ATF1, ATF2, ATF3, ATF4, ATF5, ATF6, ATF6B, ATF7, ATF7-NPFF, ATF7IP, ATF7IP2, ATG10, ATG101, ATG12, ATG13, ATG14, ATG16L1, ATG16L2, ATG2A, ATG3, ATG4A,
ATG4B, ATG4C, ATG4D, ATG5, ATG7, ATG9A, ATG9B, ATIC, ATL1, ATL2, ATL3, ATM, ATMIN, ATN1, ATOSB, ATP10D, ATP11A, ATP11B, ATP13A1, ATP13A2, ATP13A3, ATP13A4, ATP1A1, ATP1B1, ATP1B3,
ATP23, ATP2A1, ATP2A2, ATP2A3, ATP2B1, ATP2B4, ATP2C1, ATP4A, ATP5F1A, ATP5F1B, ATP5F1C, ATP5F1D, ATP5F1E, ATP5IF1, ATP5MC1, ATP5MC2, ATP5MC3, ATP5ME, ATP5MF, ATP5MF-PTCD1, ATP5MG, ATP5MJ, ATP5MK, ATP5PB, ATP5PD,
ATP5PF, ATP5PO, ATP6AP1, ATP6AP1L, ATP6V0A1, ATP6V0A2, ATP6V0B, ATP6V0C, ATP6V0D1, ATP6V0E1, ATP6V0E2, ATP6V1A, ATP6V1B2, ATP6V1C1, ATP6V1D, ATP6V1E2, ATP6V1F, ATP6V1G1, ATP6V1G2, ATP6V1G2-DDX39B, ATP6V1H, ATP7A, ATP7B, ATP8A1, ATP8A2,
ATP8B1, ATP8B2, ATP8B3, ATP9B, ATPAF1, ATPAF2, ATPSCKMT, ATR, ATRAID, ATRIP, ATRN, ATXN1, ATXN10, ATXN1L, ATXN2, ATXN2L, ATXN3, ATXN7, ATXN7L1, ATXN7L3B, AUH, AUNIP, AUP1, AURKA, AURKAIP1,
AURKB, AUTS2, AVIL, AVL9, AVP, AVPI1, AVPR1A, AVPR2, AXDND1, AXIN1, AXL, AZGP1, AZI2, AZIN1, AZU1, B2M, B3GALNT2, B3GALT4, B3GALT6, B3GAT2, B3GAT3, B3GLCT, B3GNT2, B3GNT3, B3GNT4,
B3GNT8, B4GALNT1, B4GALNT4, B4GALT2, B4GALT3, B4GALT4, B4GALT5, B4GALT6, B4GALT7, B4GAT1, B9D1, B9D2, BABAM1, BABAM2, BACE1, BACH1, BACH2, BAD, BAG1, BAG2, BAG3, BAG4, BAG5, BAG6, BAHCC1,
BAHD1, BAIAP2, BAIAP2L2, BAIAP3, BAK1, BAMBI, BANF1, BANK1, BANP, BAP1, BAP18, BARD1, BARHL1, BATF, BATF2, BATF3, BAX, BAZ1B, BAZ2A, BAZ2B, BBC3, BBIP1, BBOF1, BBOX1, BBS1,
BBS10, BBS4, BBS5, BBS9, BBX, BCAM, BCAN, BCAP29, BCAP31, BCAR3, BCAS2, BCAS3, BCAT1, BCAT2, BCCIP, BCDIN3D, BCHE, BCKDHA, BCKDHB, BCKDK, BCL11A, BCL2, BCL2A1, BCL2L1, BCL2L10,
BCL2L11, BCL2L12, BCL2L13, BCL2L2, BCL3, BCL6, BCL6B, BCL7B, BCL7C, BCL9, BCL9L, BCLAF1, BCO2, BCOR, BCORL1, BCR, BCS1L, BDH1, BDNF, BDP1, BECN1, BEND2, BEND3, BET1, BET1L,
BEX3, BEX4, BFAR, BFSP1, BFSP2, BHLHA15, BHLHE22, BHLHE40, BHMT2, BICD1, BICD2, BICRA, BICRAL, BIN1, BIN2, BIN3, BIRC2, BIRC3, BIRC5, BIRC6, BIVM, BKGD, BLCAP, BLM, BLMH,
BLNK, BLOC1S1, BLOC1S2, BLOC1S3, BLOC1S4, BLOC1S5, BLOC1S5-TXNDC5, BLOC1S6, BLTP2, BLTP3B, BLVRA, BLVRB, BLZF1, BMAL1, BMERB1, BMF, BMP1, BMP2K, BMP8A, BMP8B, BMPER, BMPR1A, BMS1, BMX, BNC2,
BNIP1, BNIP2, BNIP3L, BNIPL, BOC, BOD1, BOD1L1, BOD1L2, BOLA1, BOP1, BORA, BORCS5, BORCS6, BORCS7, BORCS7-ASMT, BORCS8, BPGM, BPHL, BPIFB2, BPNT1, BPNT2, BPTF, BRAP, BRCA1, BRCA2,
BRD1, BRD10, BRD2, BRD3OS, BRD4, BRD7, BRD8, BRD9, BRDT, BRF1, BRF2, BRI3, BRI3BP, BRIP1, BRIX1, BRK1, BRME1, BRMS1, BRMS1L, BROX, BRPF1, BRPF3, BRSK1, BRSK2, BRWD1,
BRWD3, BSCL2, BSDC1, BSG, BSPRY, BST1, BST2, BTAF1, BTBD1, BTBD10, BTBD16, BTBD18, BTBD19, BTBD6, BTBD7, BTD, BTF3, BTF3L4, BTG1, BTG2, BTG3, BTG4, BTK, BTN1A1, BTN2A2,
BTN3A2, BTNL8, BTRC, BUB1, BUB1B, BUB3, BUD13, BUD23, BUD31, BYSL, BZW1, BZW2, C10orf105, C10orf143, C10orf53, C10orf67, C11orf24, C11orf52, C11orf65, C11orf68, C11orf71, C11orf86, C11orf96, C11orf98, C12orf42,
C12orf43, C12orf57, C12orf60, C12orf76, C14orf119, C14orf180, C14orf39, C14orf93, C15orf40, C15orf61, C15orf62, C16orf46, C16orf54, C16orf86, C16orf95, C17orf100, C17orf107, C17orf67, C17orf75, C18orf21, C18orf32, C18orf54, C19orf12, C19orf25, C19orf33,
C19orf38, C19orf44, C19orf47, C19orf48P, C19orf53, C19orf73, C19orf85, C1D, C1GALT1, C1GALT1C1, C1GALT1C1L, C1orf105, C1orf115, C1orf122, C1orf159, C1orf162, C1orf174, C1orf216, C1orf232, C1orf35, C1orf50, C1orf52, C1orf53, C1orf54, C1orf56,
C1orf74, C1QBP, C1QL2, C1QL4, C1QTNF12, C1QTNF4, C1QTNF5, C1QTNF6, C1R, C1RL, C1S, C2, C20orf204, C20orf96, C21orf58, C21orf91, C22orf23, C22orf46P, C2CD2, C2CD2L, C2CD3, C2CD4A, C2CD4B, C2CD5, C2orf15,
C2orf42, C2orf68, C2orf69, C2orf72, C2orf76, C2orf81, C2orf92, C3, C3orf18, C3orf38, C3orf62, C3orf70, C3orf85, C3orf86P, C4BPA, C4orf33, C4orf46, C5AR1, C5orf15, C5orf22, C5orf24, C5orf34, C5orf47, C5orf52, C5orf63,
C6orf120, C6orf136, C6orf141, C6orf163, C6orf47, C6orf52, C6orf58, C6orf62, C6orf89, C7orf25, C7orf57, C8G, C8orf33, C8orf44, C8orf58, C8orf74, C8orf76, C8orf82, C9, C9orf40, C9orf43, C9orf50, C9orf72, C9orf78, C9orf85,
CA13, CA4, CA5A, CA5B, CA7, CA9, CAAP1, CAB39, CAB39L, CABCOCO1, CABIN1, CABLES1, CABLES2, CACHD1, CACNA1A, CACNA1D, CACNA1F, CACNA1H, CACNA2D4, CACNB3, CACNB4, CACNG6, CACNG7, CACTIN, CACUL1,
CACYBP, CAD, CAGE1, CALB1, CALCB, CALCOCO1, CALCOCO2, CALCRL, CALD1, CALHM1, CALHM4, CALHM6, CALM1, CALM2, CALM3, CALN1, CALR, CALR3, CALU, CALY, CAMK1, CAMK2B, CAMK2D, CAMK2G, CAMK4,
CAMKK1, CAMKMT, CAMLG, CAMSAP2, CAMTA2, CAND1, CAND2, CANT1, CANX, CAP1, CAPG, CAPN1, CAPN10, CAPN12, CAPN14, CAPN15, CAPN2, CAPN7, CAPNS1, CAPRIN1, CAPRIN2, CAPS2, CAPZA1, CAPZB, CARD10,
CARD19, CARD8, CARD9, CARF, CARHSP1, CARM1, CARMIL1, CARMIL2, CARMIL3, CARNMT1, CARS1, CARS2, CASC3, CASD1, CASK, CASKIN1, CASKIN2, CASP2, CASP6, CASP7, CASP8, CASP9, CAST, CASTOR1, CASTOR3P,
CASZ1, CATIP, CATSPER2, CATSPERD, CATSPERE, CATSPERG, CATSPERQ, CATSPERT, CAV1, CAV2, CAVIN1, CBFA2T2, CBFA2T3, CBFB, CBLC, CBLL1, CBLN3, CBR1, CBR4, CBS, CBX1, CBX2, CBX3, CBX4, CBX5,
CBX7, CBX8, CBY1, CC2D1A, CC2D1B, CCAR1, CCAR2, CCBE1, CCDC102B, CCDC106, CCDC107, CCDC116, CCDC117, CCDC12, CCDC120, CCDC121, CCDC122, CCDC124, CCDC125, CCDC126, CCDC127, CCDC13, CCDC134, CCDC137, CCDC138,
CCDC14, CCDC141, CCDC142, CCDC144A, CCDC144NL, CCDC146, CCDC148, CCDC15, CCDC150, CCDC152, CCDC157, CCDC158, CCDC159, CCDC163, CCDC167, CCDC17, CCDC171, CCDC174, CCDC18, CCDC180, CCDC181, CCDC183, CCDC187, CCDC188, CCDC191,
CCDC192, CCDC194, CCDC200, CCDC24, CCDC25, CCDC27, CCDC28A, CCDC28A-AS1, CCDC32, CCDC33, CCDC34, CCDC38, CCDC39, CCDC40, CCDC42, CCDC43, CCDC47, CCDC51, CCDC57, CCDC59, CCDC6, CCDC61, CCDC63, CCDC66, CCDC68,
CCDC71, CCDC74A, CCDC77, CCDC78, CCDC8, CCDC80, CCDC81, CCDC82, CCDC83, CCDC85B, CCDC85C, CCDC86, CCDC87, CCDC88A, CCDC88B, CCDC88C, CCDC9, CCDC90B, CCDC91, CCDC93, CCDC97, CCER1, CCER2, CCHCR1, CCKBR,
CCL15, CCL15-CCL14, CCL16, CCL17, CCL25, CCL28, CCL3, CCM2, CCN1, CCN2, CCN5, CCNA2, CCNB1, CCNB1IP1, CCNB3, CCNC, CCND1, CCND2, CCND3, CCNDBP1, CCNE1, CCNE2, CCNF, CCNG1, CCNG2,
CCNH, CCNI, CCNI2, CCNJ, CCNJL, CCNK, CCNL1, CCNL2, CCNP, CCNT1, CCNT2, CCNY, CCNYL1, CCP110, CCPG1, CCR10, CCR7, CCS, CCSAP, CCSER1, CCSER2, CCT2, CCT3, CCT4, CCT5,
CCT6A, CCT6B, CCT7, CCT8, CCZ1, CCZ1B, CD109, CD151, CD164, CD200, CD22, CD24, CD247, CD27, CD274, CD276, CD28, CD2AP, CD2BP2, CD320, CD36, CD37, CD40, CD44, CD46,
CD47, CD48, CD55, CD58, CD6, CD63, CD68, CD70, CD72, CD74, CD79A, CD79B, CD81, CD83, CD9, CD93, CD99, CD99L2, CDAN1, CDC123, CDC14A, CDC14B, CDC16, CDC20, CDC25A,
CDC25B, CDC25C, CDC26, CDC27, CDC37, CDC37L1, CDC40, CDC42, CDC42BPB, CDC42BPG, CDC42EP3, CDC42EP4, CDC42SE1, CDC42SE2, CDC50A, CDC5L, CDC6, CDC7, CDC73, CDCA2, CDCA3, CDCA4, CDCA5, CDCA7, CDCA7L,
CDCA8, CDCP1, CDH23, CDH24, CDHR2, CDIN1, CDIP1, CDIPT, CDK1, CDK10, CDK11A, CDK11B, CDK12, CDK13, CDK14, CDK16, CDK17, CDK18, CDK19, CDK20, CDK2AP1, CDK2AP2, CDK4, CDK5, CDK5R1,
CDK5RAP1, CDK5RAP2, CDK5RAP3, CDK6, CDK7, CDK8, CDK9, CDKAL1, CDKL1, CDKL2, CDKL3, CDKL5, CDKN1A, CDKN1B, CDKN1C, CDKN2A, CDKN2AIP, CDKN2C, CDKN2D, CDKN3, CDNF, CDO1, CDON, CDPF1, CDR2,
CDS1, CDS2, CDV3, CDX1, CDYL, CEACAM7, CEBPA, CEBPB, CEBPZ, CEBPZOS, CELA1, CELF1, CELF3, CELF4, CELF5, CELF6, CELSR1, CELSR3, CEMIP, CEMIP2, CEMP1, CENATAC, CENPA, CENPB, CENPBD1P,
CENPC, CENPE, CENPF, CENPH, CENPK, CENPL, CENPM, CENPN, CENPO, CENPP, CENPQ, CENPS, CENPS-CORT, CENPT, CENPU, CENPV, CENPW, CENPX, CEP104, CEP112, CEP120, CEP126, CEP128, CEP131, CEP135,
CEP152, CEP162, CEP164, CEP170, CEP192, CEP20, CEP250, CEP290, CEP295, CEP350, CEP41, CEP43, CEP44, CEP55, CEP57, CEP57L1, CEP63, CEP68, CEP72, CEP76, CEP78, CEP83, CEP85, CEP85L, CEP89,
CEP95, CEP97, CEPT1, CERCAM, CERS1, CERS2, CERS4, CERS5, CERS6, CERT1, CES2, CES4A, CETN2, CETN3, CFAP119, CFAP144, CFAP161, CFAP20, CFAP206, CFAP20DC, CFAP210, CFAP251, CFAP276, CFAP298, CFAP298-TCP10L,
CFAP36, CFAP410, CFAP418, CFAP43, CFAP46, CFAP52, CFAP53, CFAP54, CFAP57, CFAP58, CFAP61, CFAP65, CFAP68, CFAP69, CFAP70, CFAP90, CFAP91, CFAP92, CFAP95, CFAP96, CFAP97, CFAP97D1, CFAP99, CFB, CFD,
CFDP1, CFHR4, CFHR5, CFI, CFL1, CFL2, CFLAR, CFP, CGAS, CGB1, CGGBP1, CGNL1, CGREF1, CGRRF1, CHAC1, CHAC2, CHAF1A, CHAMP1, CHAT, CHCHD1, CHCHD10, CHCHD2, CHCHD3, CHCHD4, CHCHD5,
CHCHD6, CHCHD7, CHCT1, CHD1, CHD1L, CHD2, CHD3, CHD4, CHD5, CHD6, CHD7, CHD8, CHD9, CHEK1, CHEK2, CHERP, CHFR, CHGA, CHI3L2, CHIC1, CHIC2, CHID1, CHKA, CHKB, CHKB-CPT1B,
CHLSN, CHM, CHML, CHMP1A, CHMP1B, CHMP2A, CHMP2B, CHMP3, CHMP4A, CHMP4B, CHMP5, CHMP6, CHMP7, CHN2, CHORDC1, CHP1, CHPF, CHPF2, CHPT1, CHRAC1, CHRM4, CHRNA5, CHRNB1, CHRNB4, CHRND,
CHST11, CHST12, CHST13, CHST15, CHST3, CHST6, CHSY1, CHTF18, CHTF8, CHTOP, CHUK, CHURC1, CHURC1-FNTB, CIAO1, CIAO2A, CIAO2B, CIAO3, CIAPIN1, CIART, CIB2, CIBAR1, CIBAR2, CIC, CIDEB, CIITA,
CILK1, CILP2, CIMAP1B, CIMAP3, CIMIP5, CINP, CIP2A, CIPC, CIRBP, CIRSR, CISD1, CISD2, CISD3, CIT, CITED2, CITED4, CIZ1, CKAP2, CKAP2L, CKAP4, CKAP5, CKB, CKLF, CKLF-CMTM1, CKM,
CKS1B, CKS2, CLASP1, CLASP2, CLASRP, CLBA1, CLCC1, CLCF1, CLCN2, CLCN3, CLCN4, CLCN5, CLCN6, CLCN7, CLDN1, CLDN10, CLDN12, CLDN14, CLDN16, CLDN2, CLDN3, CLDN4, CLDN6, CLDN7, CLDN9,
CLDND1, CLEC16A, CLEC17A, CLEC2D, CLEC4C, CLHC1, CLIC1, CLIC3, CLIC4, CLINT1, CLIP1, CLIP3, CLK1, CLK2, CLK3, CLMB, CLN3, CLN5, CLN6, CLN8, CLNK, CLNS1A, CLOCK, CLP1, CLPB,
CLPP, CLPTM1, CLPTM1L, CLPX, CLSPN, CLSTN1, CLTA, CLTB, CLTC, CLTCL1, CLU, CLUH, CLUL1, CLVS1, CLXN, CMAS, CMBL, CMC1, CMC2, CMC4, CMIP, CMPK1, CMPK2, CMSS1, CMTM1,
CMTM3, CMTM8, CMTR1, CMTR2, CMYA5, CNBD2, CNBP, CNDP1, CNDP2, CNEP1R1, CNGA1, CNGB1, CNIH1, CNIH2, CNIH3, CNIH4, CNKSR3, CNN1, CNN2, CNNM2, CNNM3, CNNM4, CNOT1, CNOT10, CNOT11,
CNOT12, CNOT2, CNOT3, CNOT4, CNOT6, CNOT6L, CNOT7, CNOT8, CNOT9, CNP, CNPPD1, CNPY1, CNPY2, CNR1, CNST, CNTD1, CNTLN, CNTNAP1, CNTRL, CNTROB, COA1, COA3, COA4, COA5, COA6,
COA7, COA8, COASY, COCH, COG1, COG2, COG3, COG4, COG5, COG7, COG8, COIL, COL18A1, COL19A1, COL20A1, COL25A1, COL27A1, COL4A2, COL5A1, COL6A2, COL7A1, COL9A2, COL9A3, COLEC11, COLQ,
COMMD1, COMMD10, COMMD2, COMMD3, COMMD3-BMI1, COMMD4, COMMD5, COMMD6, COMMD7, COMMD9, COMT, COMTD1, COP1, COPA, COPB1, COPB2, COPE, COPG1, COPG2, COPS2, COPS3, COPS4, COPS5, COPS6, COPS7A,
COPS7B, COPS8, COPS9, COPZ1, COPZ2, COQ10A, COQ10B, COQ2, COQ3, COQ4, COQ5, COQ6, COQ7, COQ8A, COQ8B, COQ9, CORO1A, CORO1B, CORO1C, CORO6, CORO7, CORO7-PAM16, COTL1, COX10, COX11,
COX14, COX15, COX16, COX17, COX18, COX19, COX20, COX4I1, COX4I2, COX5A, COX5B, COX6A1, COX6B2, COX6C, COX7A2, COX7A2L, COX7B, COX7C, COX8A, COXFA4, COXFA4L3, CP, CPA4, CPAP, CPB2,
CPD, CPE, CPEB2, CPEB3, CPEB4, CPED1, CPLX1, CPLX2, CPN2, CPNE1, CPNE2, CPNE3, CPNE5, CPNE6, CPNE7, CPNE8, CPNE9, CPOX, CPPED1, CPS1, CPSF1, CPSF2, CPSF3, CPSF4, CPSF4L,
CPSF7, CPT1A, CPT1C, CPTP, CR1, CR2, CRABP2, CRACR2A, CRACR2B, CRADD, CRAMP1, CRAT, CRB1, CRBN, CRCP, CREB1, CREB3, CREB3L2, CREB3L3, CREB3L4, CREB5, CREBBP, CREBL2, CREBRF, CREBZF,
CRELD1, CREM, CRHR1, CRIM1, CRIP1, CRIP2, CRIP3, CRIPAK, CRIPT, CRISP2, CRK, CRKL, CRLF2, CRLF3, CRLS1, CRNKL1, CROCC, CROT, CRPPA, CRTAP, CRTC1, CRTC2, CRTC3, CRY1, CRYBA2,
CRYBG1, CRYBG2, CRYBG3, CRYGS, CRYL1, CRYM, CRYZ, CRYZL1, CS, CSAD, CSAG1, CSDE1, CSE1L, CSF1, CSF2RA, CSF2RB, CSF3R, CSGALNACT2, CSK, CSKMT, CSMD1, CSMD2, CSMD3, CSNK1A1, CSNK1D,
CSNK1G1, CSNK1G2, CSNK1G3, CSNK2A1, CSNK2B, CSPG4, CSPP1, CSRNP2, CSRNP3, CSRP2, CST3, CST6, CSTB, CSTF1, CSTF2, CSTF2T, CSTF3, CSTPP1, CT45A10, CTBP1, CTBP2, CTBS, CTC1, CTCF, CTDNEP1,
CTDP1, CTDSP1, CTDSP2, CTDSPL, CTDSPL2, CTF1, CTH, CTIF, CTNNA1, CTNNA2, CTNNB1, CTNNBIP1, CTNNBL1, CTNND1, CTNS, CTPS1, CTR9, CTRB1, CTRL, CTSA, CTSB, CTSC, CTSZ, CTTN, CTTNBP2,
CTTNBP2NL, CTU1, CTU2, CTXN1, CTXN2, CUEDC1, CUEDC2, CUL1, CUL2, CUL3, CUL4A, CUL4B, CUL5, CUL7, CUL9, CUTA, CUTC, CUX1, CWC15, CWC22, CWC25, CWC27, CWF19L1, CWF19L2, CXCL14,
CXCL16, CXCL17, CXCL2, CXCL6, CXCR3, CXCR4, CXCR6, CXorf38, CXorf58, CXorf65, CXXC1, CXXC4, CXXC5, CYB561, CYB561A3, CYB561D1, CYB561D2, CYB5A, CYB5B, CYB5D1, CYB5D2, CYB5R1, CYB5R2, CYB5R3, CYB5R4,
CYBA, CYBC1, CYC1, CYCS, CYFIP1, CYFIP2, CYP17A1, CYP1A1, CYP1B1, CYP20A1, CYP21A2, CYP24A1, CYP26A1, CYP27A1, CYP27C1, CYP2A7, CYP2C18, CYP2C8, CYP2E1, CYP2F1, CYP2R1, CYP2U1, CYP2W1, CYP3A43, CYP3A5,
CYP46A1, CYP4A11, CYP4F11, CYP4F12, CYP4F3, CYP4V2, CYP51A1, CYP7A1, CYP7B1, CYP8B1, CYREN, CYSRT1, CYSTM1, CYTH1, CYTH2, CYTH3, CYTIP, CZIB, D2HGDH, DAAM1, DAB1, DAB2IP, DACH1, DACT1, DAD1,
DAG1, DAGLA, DAGLB, DALRD3, DAO, DAP3, DAPK1, DAPK2, DAPK3, DAPP1, DARS1, DARS2, DAXX, DAZAP1, DAZAP2, DAZL, DBF4, DBF4B, DBI, DBN1, DBNDD1, DBNDD2, DBNL, DBP, DBR1,
DBT, DCAF1, DCAF11, DCAF12, DCAF13, DCAF15, DCAF16, DCAF17, DCAF4, DCAF4L2, DCAF5, DCAF6, DCAF7, DCAF8, DCAKD, DCBLD2, DCDC2, DCK, DCLK2, DCLRE1A, DCLRE1B, DCLRE1C, DCP1A, DCP1B, DCP2,
DCPH1, DCPS, DCTD, DCTN1, DCTN2, DCTN4, DCTN5, DCTN6, DCTPP1, DCUN1D1, DCUN1D2, DCUN1D3, DCUN1D4, DCUN1D5, DCXR, DDA1, DDAH1, DDAH2, DDB1, DDB2, DDC, DDHD1, DDHD2, DDI2, DDIAS,
DDIT3, DDIT4, DDN, DDOST, DDR1, DDR2, DDRGK1, DDX1, DDX11, DDX17, DDX18, DDX19A, DDX19B, DDX20, DDX21, DDX23, DDX24, DDX25, DDX27, DDX31, DDX39A, DDX39B, DDX3X, DDX3Y, DDX4,
DDX41, DDX42, DDX43, DDX46, DDX47, DDX49, DDX5, DDX50, DDX51, DDX53, DDX54, DDX55, DDX56, DDX59, DDX6, DDX60, DDX60L, DEAF1, DECR1, DECR2, DEDD, DEDD2, DEF6, DEF8, DEFB123,
DEFB132, DEGS1, DEK, DELE1, DEMA1, DENND10, DENND1A, DENND1B, DENND1C, DENND2A, DENND2B, DENND2C, DENND2D, DENND3, DENND4A, DENND4B, DENND4C, DENND5A, DENND5B, DENND6A, DENND6B, DENR, DEPDC1, DEPDC1B, DEPDC4,
DEPDC5, DEPDC7, DEPP1, DEPTOR, DERL1, DERL2, DERL3, DERPC, DESI1, DESI2, DET1, DEXI, DFFA, DFFB, DGAT1, DGCR6L, DGCR8, DGKA, DGKD, DGKE, DGKG, DGKH, DGKQ, DGKZ, DGLUCY,
DGUOK, DHCR24, DHCR7, DHDDS, DHFR, DHFR2, DHODH, DHPS, DHRS1, DHRS11, DHRS12, DHRS13, DHRS2, DHRS3, DHRS7, DHRS7B, DHRS9, DHRSX, DHTKD1, DHX15, DHX16, DHX29, DHX30, DHX32, DHX33,
DHX34, DHX35, DHX36, DHX37, DHX38, DHX40, DHX57, DHX58, DHX8, DHX9, DIABLO, DIAPH1, DIAPH3, DICER1, DIDO1, DIMT1, DIO2, DIP2A, DIP2B, DIP2C, DIPK2A, DIRAS1, DIRAS3, DIS3, DIS3L2,
DIXDC1, DKC1, DKFZp434P228, DKK1, DKK2, DKKL1, DLAT, DLC1, DLD, DLEU1, DLEU7, DLG1, DLG2, DLG4, DLGAP4, DLK2, DLL1, DLL4, DLST, DLX1, DLX4, DLX6, DMAC2, DMAC2L, DMAP1,
DMBX1, DMD, DMGDH, DMKN, DMPK, DMRT3, DMRTC2, DMTF1, DMTN, DMWD, DMXL1, DNA2, DNAAF1, DNAAF10, DNAAF11, DNAAF19, DNAAF3, DNAAF4, DNAAF5, DNAAF6, DNAAF8, DNAH1, DNAH10, DNAH11, DNAH14,
DNAH2, DNAH7, DNAI1, DNAI3, DNAI4, DNAI7, DNAJA1, DNAJA2, DNAJA3, DNAJB1, DNAJB11, DNAJB12, DNAJB13, DNAJB14, DNAJB2, DNAJB4, DNAJB5, DNAJB6, DNAJB9, DNAJC1, DNAJC10, DNAJC11, DNAJC12, DNAJC13, DNAJC14,
DNAJC16, DNAJC17, DNAJC18, DNAJC19, DNAJC2, DNAJC24, DNAJC25, DNAJC25-GNG10, DNAJC27, DNAJC3, DNAJC30, DNAJC6, DNAJC7, DNAJC8, DNAL1, DNASE1, DNASE1L1, DNASE1L3, DNASE2, DNASE2B, DNHD1, DNLZ, DNM1, DNM1L, DNM2,
DNM3, DNMT1, DNMT3A, DNPEP, DNPH1, DNTTIP1, DNTTIP2, DOC2A, DOCK11, DOCK2, DOCK4, DOCK6, DOCK7, DOCK8, DOCK9, DOHH, DOK1, DOK3, DOK4, DOLK, DONSON, DOP1A, DOP1B, DOT1L, DPAGT1,
DPCD, DPEP1, DPEP3, DPF1, DPF2, DPF3, DPH1, DPH2, DPH3, DPH5, DPH6, DPH7, DPM1, DPM2, DPM3, DPP3, DPP6, DPP7, DPP8, DPP9, DPY19L3, DPY19L4, DPY30, DPYD, DPYS,
DPYSL2, DPYSL3, DR1, DRAM1, DRAM2, DRAP1, DRAXIN, DRC10, DRC2, DRC3, DRC4, DRC7, DRC8, DRC9, DRD4, DRG1, DRG2, DROSHA, DSCC1, DSE, DSG2, DSN1, DSP, DST, DSTN,
DSTYK, DTD1, DTD2, DTHD1, DTL, DTNB, DTWD1, DTWD2, DTX2, DTX3L, DTX4, DTYMK, DUOX1, DUS1L, DUS2, DUS3L, DUS4L, DUSP1, DUSP10, DUSP11, DUSP12, DUSP14, DUSP16, DUSP19, DUSP2,
DUSP22, DUSP23, DUSP28, DUSP3, DUSP4, DUSP5, DUSP6, DUSP7, DVL1, DVL2, DVL3, DXO, DYDC2, DYM, DYNC1H1, DYNC1I2, DYNC1LI1, DYNC1LI2, DYNC2H1, DYNC2I1, DYNC2I2, DYNLL1, DYNLRB1, DYNLRB2, DYNLT1,
DYNLT2, DYNLT2B, DYNLT4, DYNLT5, DYRK1A, DYRK1B, DYRK2, DYRK4, DZANK1, DZIP3, E2F1, E2F3, E2F4, E2F5, E2F6, E2F7, E4F1, EAF1, EAF2, EAPP, EARS2, EBAG9, EBF1, EBF2, EBNA1BP2,
EBP, EBPL, ECD, ECE1, ECE2, ECH1, ECHDC1, ECHDC2, ECHDC3, ECHS1, ECI1, ECI2, ECPAS, ECSIT, ECT2, ECT2L, EDARADD, EDC3, EDC4, EDEM2, EDEM3, EDN1, EDN2, EDRF1, EEA1,
EED, EEF1A1, EEF1A2, EEF1AKMT1, EEF1AKMT2, EEF1AKMT3, EEF1AKMT4, EEF1AKMT4-ECE2, EEF1B2, EEF1D, EEF1E1, EEF1E1-BLOC1S5, EEF1G, EEF2, EEF2K, EEF2KMT, EEFSEC, EEPD1, EFCAB10, EFCAB11, EFCAB12, EFCAB13, EFCAB14, EFCAB5, EFCAB6
